microRNA set: RP11-203J24.9
Species: Homo sapiens
Database: miEAA, NPInter mature

microRNAs (6):
- hsa-miR-106a-3p
- hsa-miR-192-3p
- hsa-miR-215-5p
- hsa-miR-219a-5p
- hsa-miR-331-3p
- hsa-miR-615-3p
